class II DNA-(apurinic or apyrimidinic site) endonuclease activity
Homo sapiens, Gene Ontology annotations

Catalysis of the hydrolysis of ester linkages immediately 5' to an apurinic/apyrimidinic (AP; also called abasic) site within a deoxyribonucleic acid molecule by creating internal breaks, generating a single-strand break with 5'-deoxyribose phosphate and 3'-hydroxyl ends.

Identifier: GO:0052720
Synonyms: class II DNA-(apurinic or apyrimidinic site) lyase activity
Parent terms: is a DNA-(apurinic or apyrimidinic site) endonuclease activity; is a DNA endonuclease activity, producing 5'-phosphomonoesters
Aspect: molecular function
Evidence codes: IDA direct assay

Genes annotated directly (1):
- APEX1 (apurinic/apyrimidinic endodeoxyribonuclease 1): enables, IDA PMID:11160897; IDA PMID:11286553; IDA PMID:1627644; IDA PMID:9804798
